RRS1 (Saccharomyces cerevisiae): relations recorded in curated interaction databases

RRS1 interacts with ALG5 (IntAct) [PMID 16554755]; CCR4 (BioGRID) [PMID 29158339]; ESF1 (IntAct/BioGRID) [PMID 16554755]; FPR3 (IntAct) [PMID 21179020]; HAS1 (IntAct) [PMID 16429126]; LSG1 (IntAct/BioGRID) [PMID 16554755]; MRT4 (IntAct) [PMID 16429126]; NIP7 (IntAct) [PMID 16429126]; NOC4 (BioGRID) [PMID 29361028]; NOP16 (IntAct) [PMID 16429126]; NOP2 (IntAct/BioGRID) [PMID 16554755]; NOP53 (IntAct) [PMID 16554755]; ORC2 (IntAct/BioGRID) [PMID 16554755]; ORC6 (IntAct/BioGRID) [PMID 16554755]; RPF2 (IntAct/BioGRID) [PMID 12048200, 16554755, 17938242, 21926967, 23788678, 25877921 and 3 more]; RPL27A (IntAct) [PMID 16429126]; RPL28 (IntAct) [PMID 16429126]; RPL3 (IntAct/BioGRID) [PMID 11893754, 16429126]; RPL30 (IntAct) [PMID 16429126]; RPL5 (IntAct/BioGRID) [PMID 16100378, 16429126, 17938242]; RPL7A (IntAct) [PMID 16429126]; SEN1 (IntAct) [PMID 18342605].